Organism: Homo sapiens
Source: Enrichr library Rare Diseases AutoRIF ARCHS4 Predictions
Set type: genes associated with a disease
Resource: https://amp.pharm.mssm.edu/geneshot/

Genes (200):
ABCC1, ABCD1, ABL1, ACIN1, ACTN1, ACTN4, ACTR2, AKT1, AKT1S1, ANAPC2, ANKRD52, AP3D1, APH1A, ARHGEF11, ARHGEF2, ATAD3A, ATXN2L, ATXN7L3, BAG6, BLTP2, CALR, CAPNS1, CARM1, CCAR2, CCDC71,
CDC37, CDC42BPB, CDK2, CENPB, CERS2, CHMP4B, CHPF2, CLCN7, CLPTM1, CLUH, CMTR1, CNOT1, CRTAP, CTNNA1, CYFIP1, DCAF15, DHX37, DHX38, DNM2, EEF2, EIF3B, EIF4G1, EIF4H, ERF, ETF1,
FAM120A, FAM168B, FLII, FLNA, FURIN, GALNT2, GANAB, GATAD2A, GCN1, GNB1, GNB2, GPR107, GTF3C1, HCFC1, HDGF, HDLBP, HIRA, HMGXB3, HNRNPL, HNRNPUL1, HUWE1, IGF2R, INCENP, INF2, INPPL1,
INTS1, IPO7, IRAK1, ISY1-RAB43, KDM5C, KHSRP, KIFC1, KLF16, LAMP1, LASP1, LMNA, LMNB1, LMNB2, LONP1, LRRC59, MAFG, MAPKAP1, MAPKAPK2, MED15, MGAT1, MGAT4B, MINK1, MLEC, MMP14, MOGS,
MSN, MYBBP1A, MYH9, MYO1C, MYO9B, MYOF, NACC1, NCAPD2, NDST1, NELFB, NFE2L1, NIBAN2, NOMO1, NOP9, NPLOC4, NUCB1, OGFR, P4HB, PABPC4, PACSIN2, PBX2, PES1, PHF19, PHRF1, PICALM,
PIEZO1, PKM, PLCB3, PLEKHM2, PLOD3, PNPLA6, POM121, PPP6R1, PRKCSH, PRPF19, PRPF8, PRRC2A, PSMD3, PTBP1, PTPA, RAB35, RAB5C, RAD23B, RAVER1, REXO1, RPS6KA4, RRBP1, SART1, SBNO2, SCAF1,
SDF4, SEC61A1, SENP3, SEPTIN9, SH3BP5L, SHC1, SLC39A7, SLC4A2, SMG5, SND1, STRN4, SUPT6H, SURF4, SZRD1, TAF15, TAOK2, TFE3, TKT, TLN1, TMEM214, TMEM63B, TPD52L2, TPM4, TPX2, TRAF7,
TRAPPC10, TRIM25, TRIM28, TRIP12, TRRAP, TTYH3, U2AF2, UBE2Z, UBE3C, UBP1, UBR4, UBTF, UPF1, USP19, USP5, VARS1, VCP, WDR1, WDR81, XAB2, YBX1, YKT6, ZC3H7B, ZDHHC5, ZFP91

Gene list: Spitz nevus
